Organism: Homo sapiens
Source: Enrichr library DisGeNET
Set type: genes associated with a disease
Resource: https://www.disgenet.org

Genes (13):
DPM1 F11 GGCX PMM2 F12 F10 F2 F8 F9 F5 KLKB1 GNE ALG12

Gene set: Partial thromboplastin time increased (finding)
